Relations of Homo sapiens CRYGD in curated interaction databases, through Pathway Commons

CRYGD interacts with ACTA2 (BioGRID) [PMID 33961781]; ACTBL2 (BioGRID) [PMID 33961781]; CEP20 (BioGRID) [PMID 33961781]; CRYAA (BioGRID) [PMID 12601044, 22655036]; CRYAB (BioGRID) [PMID 12601044, 16274233, 21173272, 22655036]; CRYGC (BioGRID) [PMID 12601044]; EMCN (BioGRID) [PMID 33961781]; FLII (BioGRID) [PMID 33961781]; IL10 (BioGRID) [PMID 33961781]; LIMA1 (BioGRID) [PMID 33961781]; LRRFIP2 (BioGRID) [PMID 33961781]; NEXN (BioGRID) [PMID 33961781]; PPP1R9A (BioGRID) [PMID 33961781]; PTPN22 (BioGRID) [PMID 33961781]; ZNF385C (BioGRID) [PMID 33961781].